Organism: Mus musculus
Source: Alliance of Genome Resources disease annotations
Evidence codes: IEA electronic annotation

Associated genes (6):
- Htr1a (5-hydroxytryptamine (serotonin) receptor 1A): implicated via orthology, IEA based on HTR1A (Hsa)
- Il17a (interleukin 17A): implicated via orthology, IEA based on IL17A (Hsa)
- Il1rn (interleukin 1 receptor antagonist): implicated via orthology, IEA based on IL1RN (Hsa)
- Nod2 (nucleotide-binding oligomerization domain containing 2): implicated via orthology, IEA based on NOD2 (Hsa)
- Sharpin (SHANK-associated RH domain interacting protein): implicated via orthology, IEA based on SHARPIN (Hsa)
- Socs1 (suppressor of cytokine signaling 1): implicated via orthology, IEA based on SOCS1 (Hsa)

Further genes annotated to more specific terms (117):
- Psmb8 (proteasome (prosome, macropain) subunit, beta type 8 (large multifunctional peptidase 7))
- H2-M2 (histocompatibility 2, M region locus 2)
- Psmb11 (proteasome (prosome, macropain) subunit, beta type, 11)
- F2 (coagulation factor II)
- H2-DMb1 (histocompatibility 2, class II, locus Mb1)
- Tnf (tumor necrosis factor)
- Itgam (integrin alpha M)
- Mmp9 (matrix metallopeptidase 9)
- Ace (angiotensin I converting enzyme)
- Mbl2 (mannose-binding lectin (protein C) 2)
- H2-M10.4 (histocompatibility 2, M region locus 10.4)
- Cd40lg (CD40 ligand)
- Wdfy4 (WD repeat and FYVE domain containing 4)
- Tlr4 (toll-like receptor 4)
- Cpb2 (carboxypeptidase B2)
- Il6st (interleukin 6 signal transducer)
- Ccl12 (C-C motif chemokine ligand 12)
- Stat4 (signal transducer and activator of transcription 4)
- Sod1 (superoxide dismutase 1, soluble)
- Pomc (pro-opiomelanocortin-alpha)
- Tnfrsf1a (tumor necrosis factor receptor superfamily, member 1a)
- Edn1 (endothelin 1)
- Dhcr7 (7-dehydrocholesterol reductase)
- Psmb5 (proteasome (prosome, macropain) subunit, beta type 5)
- H2-M10.2 (histocompatibility 2, M region locus 10.2)
- Adam17 (a disintegrin and metallopeptidase domain 17)
- Ikbkg (inhibitor of kappaB kinase gamma)
- Cfb (complement factor B)
- Il10 (interleukin 10)
- Abcb1b (ATP-binding cassette, sub-family B member 1B)
- Ctla4 (cytotoxic T-lymphocyte-associated protein 4)
- Il1b (interleukin 1 beta)
- Il18 (interleukin 18)
- Pon1 (paraoxonase 1)
- Mvk (mevalonate kinase)
- Nat3 (N-acetyltransferase 3)
- Il4 (interleukin 4)
- H2-Q6 (histocompatibility 2, Q region locus 6)
- H2-K1 (histocompatibility 2, K1, K region)
- Fut2b (fucosyltransferase 2B)
- Plcg2 (phospholipase C, gamma 2)
- Psmg2 (proteasome (prosome, macropain) assembly chaperone 2)
- F5 (coagulation factor V)
- Itga2 (integrin alpha 2)
- Nat1 (N-acetyl transferase 1)
- Lyst (lysosomal trafficking regulator)
- Il21r (interleukin 21 receptor)
- Irf8 (interferon regulatory factor 8)
- Vim (vimentin)
- Nat2 (N-acetyltransferase 2 (arylamine N-acetyltransferase))
- H2-Q7 (histocompatibility 2, Q region locus 7)
- H2-Eb2 (histocompatibility 2, class II antigen E beta2)
- Proz (protein Z, vitamin K-dependent plasma glycoprotein)
- H2-D1 (histocompatibility 2, D region locus 1)
- Crp (C-reactive protein, pentraxin-related)
- H2-M3 (histocompatibility 2, M region locus 3)
- Nlrp3 (NLR family, pyrin domain containing 3)
- Fcgr4 (Fc receptor, IgG, low affinity IV)
- H2-DMa (histocompatibility 2, class II, locus DMa)
- H2-Q8 (histocompatibility 2, Q region locus 8)
- Hmox1 (heme oxygenase 1)
- Cyp3a13 (cytochrome P450, family 3, subfamily a, polypeptide 13)
- Adipoq (adiponectin, C1Q and collagen domain containing)
- H2-T23 (histocompatibility 2, T region locus 23)
- H2-M10.1 (histocompatibility 2, M region locus 10.1)
- Egfr (epidermal growth factor receptor)
- Nlrp12 (NLR family, pyrin domain containing 12)
- H2-Eb1 (histocompatibility 2, class II antigen E beta)
- Il6 (interleukin 6)
- Tgfb1 (transforming growth factor, beta 1)
- Wdfy3 (WD repeat and FYVE domain containing 3)
- Tlr3 (toll-like receptor 3)
- H2-Q1 (histocompatibility 2, Q region locus 1)
- Il2 (interleukin 2)
- Icam1 (intercellular adhesion molecule 1)
- Ccl2 (C-C motif chemokine ligand 2)
- H2-L (histocompatibility 2, D region locus L)
- Pik3cg (phosphatidylinositol-4,5-bisphosphate 3-kinase catalytic subunit gamma)
- H2-Q2 (histocompatibility 2, Q region locus 2)
- Stat3 (signal transducer and activator of transcription 3)
- Psmb4 (proteasome (prosome, macropain) subunit, beta type 4)
- Ifng (interferon gamma)
- Cyp1a1 (cytochrome P450, family 1, subfamily a, polypeptide 1)
- Rnf31 (ring finger protein 31)
- Mmp2 (matrix metallopeptidase 2)
- Serpine1 (serine (or cysteine) peptidase inhibitor, clade E, member 1)
- Fut2 (fucosyltransferase 2)
- Psmb9 (proteasome (prosome, macropain) subunit, beta type 9 (large multifunctional peptidase 2))
- Ccr5 (C-C motif chemokine receptor 5)
- Lpin2 (lipin 2)
- Pomp (proteasome maturation protein)
- Vwf (Von Willebrand factor)
- Ptpn22 (protein tyrosine phosphatase, non-receptor type 22 (lymphoid))
- Slc11a1 (solute carrier family 11 (proton-coupled divalent metal ion transporters), member 1)
- Tlr2 (toll-like receptor 2)
- Igf1 (insulin-like growth factor 1)
- Thbd (thrombomodulin)
- H2-Q4 (histocompatibility 2, Q region locus 4)
- Il23r (interleukin 23 receptor)
- Mir155 (microRNA 155)
- H2-DMb2 (histocompatibility 2, class II, locus Mb2)
- Nlrc4 (NLR family, CARD domain containing 4)
- Vdr (vitamin D (1,25-dihydroxyvitamin D3) receptor)
- Cat (catalase)
- Mefv (Mediterranean fever)
- Psmb10 (proteasome (prosome, macropain) subunit, beta type 10)
- Nos3 (nitric oxide synthase 3, endothelial cell)
- Vegfa (vascular endothelial growth factor A)
- Tlr8 (toll-like receptor 8)
- Abcb1a (ATP-binding cassette, sub-family B member 1A)
- Tnfaip3 (tumor necrosis factor, alpha-induced protein 3)
- Otulin (OTU deubiquitinase with linear linkage specificity)
- H2-Ab1 (histocompatibility 2, class II antigen A, beta 1)
- Mthfr (methylenetetrahydrofolate reductase)
- H2-Q10 (histocompatibility 2, Q region locus 10)
- Fas (Fas cell surface death receptor)
- Sting1 (stimulator of interferon response cGAMP interactor 1)

Disease: autoinflammatory disease
A primary immunodeficiency disease that is characterized by the activation of innate immune cells without an infection or injury being present, thus kickstarting the release of cytokines and other immune responses, causing fever and inflammation.
Identifier: DOID:0051000
Parent terms: is a primary immunodeficiency disease; is a Fever; is a Inflammation
Child terms with annotated genes: proteasome-associated autoinflammatory syndrome (8); autoinflammation, panniculitis, and dermatosis syndrome (1); neonatal nephrocutaneous inflammatory syndrome (1); neonatal inflammatory skin and bowel disease 1 (1); Majeed syndrome (1); TNF receptor-associated periodic syndrome (1); familial cold autoinflammatory syndrome (4); Familial Behcet-Like Autoinflammatory Syndrome (1); Hereditary Autoinflammatory Diseases (116)
